# decreased urine osmolality

Organism: Mus musculus
Source: Mouse Genome Informatics, Mammalian Phenotype annotations of single-gene genotypes

reduction in the amount of ions in the urine compared to the normal state

Genes whose perturbation gives this phenotype (53):
- Ace (angiotensin I converting enzyme): Ace<tm1Mcf>/Ace<tm1Mcf> PMID:8598926; Ace<tm1Keb>/Ace<tm1Keb> PMID:8642790; Ace<tm2Keb>/Ace<tm2Keb> PMID:9153279; 3 more
- Adcy6 (adenylate cyclase 6): Adcy6<tm1Yich>/Adcy6<tm1Yich> PMID:20466003; Adcy6<tm2Yich>/Adcy6<tm2Yich> PMID:20466003
- Agt (angiotensinogen): Agt<tm1Ii>/Agt<tm1Ii> PMID:9507206; Agt<tm1Afu>/Agt<tm1Afu> PMID:9507198
- Akr1b1 (aldo-keto reductase family 1 member B): Akr1b1<tm1Skc>/Akr1b1<tm1Skc> PMID:10913167; Akr1b1<tm1Tona>/Akr1b1<tm1Tona> PMID:11032718
- Aplnr (apelin receptor): Aplnr<tm1Dgen>/Aplnr<tm1Dgen> PMID:19578099
- Aqp1 (aquaporin 1): Aqp1<tm1Ask>/Aqp1<tm1Ask> PMID:9468475
- Aqp11 (aquaporin 11): Aqp11<sjds>/Aqp11<sjds> PMID:18701606; Aqp11<tm1Lex>/Aqp11<tm1Lex> PMID:18701606
- Aqp2 (aquaporin 2): Aqp2<tm1Ask>/Aqp2<tm1Ask> PMID:11035038; Aqp2<tm1.1Ask>/Aqp2<tm1.1Ask> PMID:11035038; Aqp2<F204V>/Aqp2<F204V> PMID:16121255; 2 more
- Aqp3 (aquaporin 3): Aqp3<tm1Ask>/Aqp3<tm1Ask> PMID:10737773
- Aqp4 (aquaporin 4): Aqp4<tm1Ask>/Aqp4<tm1Ask> PMID:9276712
- Atp6v1b1 (ATPase, H+ transporting, lysosomal V1 subunit B1): Atp6v1b1<tm1Choo>/Atp6v1b1<tm1Choo> PMID:16174750
- Avp (arginine vasopressin): Avp<tm1Hari>/Avp<+> PMID:19297548
- Avpr2 (arginine vasopressin receptor 2): Avpr2<tm1Jwe>/Y PMID:11104789; Avpr2<tm1Jwe>/Avpr2<+> PMID:11104789
- Bsnd (barttin CLCNK type accessory beta subunit): Bsnd<tm1Suc>/Bsnd<tm1Suc> PMID:21593186
- Cd63 (CD63 antigen): Cd63<tm1Psa>/Cd63<tm1Psa> PMID:19075008
- Clcnka (chloride channel, voltage-sensitive Ka): Clcnka<tm1Suc>/Clcnka<tm1Suc> PMID:9916798
- Clcnkb (chloride channel, voltage-sensitive Kb): Clcnkb<em1Haca>/Clcnkb<em1Haca> PMID:27421685; Clcnkb<tm1.1Doel>/Clcnkb<tm1.1Doel> PMID:27335120
- Cldn2 (claudin 2): Cldn2<tm1Muto>/Cldn2<tm1Muto> PMID:20385797
- Cln3 (CLN3 lysosomal/endosomal transmembrane protein, battenin): Cln3<tm1Blda>/Cln3<tm1Blda> PMID:20219947
- Cltrn (collectrin, amino acid transport regulator): Cltrn<tm1Thu>/Y PMID:16985211
- Col4a1 (collagen, type IV, alpha 1): Col4a1<tm1.1Ics>/Col4a1<tm1.1Ics> PMID:26260163
- Cyp11b2 (cytochrome P450, family 11, subfamily b, polypeptide 2): Cyp11b2<tm2Hsk>/Cyp11b2<tm2Hsk> PMID:18039983
- Gnas (GNAS complex locus): Gnas<tm1Lsw>/Gnas<+> PMID:10444578
- Grn (granulin): Grn<tm1.1Aidi>/Grn<tm1.1Aidi> PMID:30271659
- Ift88 (intraflagellar transport 88): Ift88<Tg737Rpw>/Ift88<Tg737Rpw> PMID:11773599
- Kcnj1 (potassium inwardly-rectifying channel, subfamily J, member 1): Kcnj1<tm1Ges>/Kcnj1<tm1Ges> PMID:12122007
- Kctd1 (potassium channel tetramerisation domain containing 1): Kctd1<Mhdahst014>/Kctd1<+> PMID:28818080
- Lin7c (lin-7 homolog C, crumbs cell polarity complex component): Lin7c<tm1Dsb>/Lin7c<tm1Dsb> PMID:17923534
- Mpv17 (MpV17 mitochondrial inner membrane protein): Mpv17/Mpv17 PMID:10673153
- Nedd4l (neural precursor cell expressed, developmentally down-regulated gene 4-like): Nedd4l<andi>/Nedd4l<andi>
- Nlrp6 (NLR family, pyrin domain containing 6): Nlrp6<tm1Opaz>/Nlrp6<tm1Opaz> PMID:20923861
- Npr3 (natriuretic peptide receptor 3): Npr3<tm1Unc>/Npr3<tm1Unc> PMID:10377427; Npr3<tm1Unc>/Npr3<+> PMID:10377427
- Pla2g4a (phospholipase A2, group IVA (cytosolic, calcium-dependent)): Pla2g4a<tm1Jvb>/Pla2g4a<tm1Jvb> PMID:11249852
- Ppp3ca (protein phosphatase 3, catalytic subunit, alpha isoform): Ppp3ca<tm1Jse>/Ppp3ca<tm1Jse> PMID:16735444
- Ptger1 (prostaglandin E receptor 1 (subtype EP1)): Ptger1<tm1Crjk>/Ptger1<tm1Crjk> PMID:16885154
- Ren1 (renin 1 structural): Ren1<tm1Tkh>/Ren1<tm1Tkh> PMID:15563565; Ren1<tm1.2Sig>/Ren1<tm1.2Sig> PMID:19822797
- Scarb2 (scavenger receptor class B, member 2): Scarb2<tm1Psa>/Scarb2<tm1Psa> PMID:12620969
- Sctr (secretin receptor): Sctr<tm1Bkcc>/Sctr<tm1Bkcc> PMID:17283064
- Sirt1 (sirtuin 1): Sirt1<tm1Mcby>/Sirt1<tm1Mcby> PMID:18687325
- Slc12a1 (solute carrier family 12, member 1): Slc12a1<tm2Haca>/Slc12a1<tm2Haca> PMID:17215439; Slc12a1<tm1Haca>/Slc12a1<tm1Haca> PMID:16807402; Slc12a1<urehr3>/Slc12a1<urehr3> PMID:20219826
- Slc14a1 (solute carrier family 14 (urea transporter), member 1): Slc14a1<tm1Ask>/Slc14a1<tm1Ask> PMID:11792714
- Slc14a2 (solute carrier family 14 (urea transporter), member 2): Slc14a2<tm1Raf>/Slc14a2<tm1Raf> PMID:15123796; Slc14a2<tm1Suc>/Slc14a2<tm1Suc> PMID:16055743; Slc14a2<tm1Raf>/Slc14a2<tm1Raf> PMID:15829709
- Slc2a9 (solute carrier family 2 (facilitated glucose transporter), member 9): Slc2a9<tm1.2Thor>/Slc2a9<tm1.2Thor> PMID:19706426
- Slc4a1 (solute carrier family 4 (anion exchanger), member 1): Slc4a1<tm1Llp>/Slc4a1<tm1Llp> PMID:17409310
- Slc4a11 (solute carrier family 4, sodium bicarbonate transporter-like, member 11): Slc4a11<tm1Boet>/Slc4a11<tm1Boet> PMID:20185830; Slc4a11<tm1.1Jrcy>/Slc4a11<tm1.1Jrcy> PMID:23942972
- Slc4a4 (solute carrier family 4 (anion exchanger), member 4): Slc4a4<tm1.1Slin>/Slc4a4<tm1.1Slin> PMID:21228764
- Slc5a2 (solute carrier family 5 (sodium/glucose cotransporter), member 2): Slc5a2<tm1Lex>/Slc5a2<tm1Lex> PMID:20616166
- Tfap2b (transcription factor AP-2 beta): Tfap2b<tm1Rbu>/Tfap2b<tm1Rbu> PMID:12695560
- Tgfb1 (transforming growth factor, beta 1): Tgfb1<tm1Mki>/Tgfb1<tm1Mki> PMID:23503843
- Umod (uromodulin): Umod<urehr4>/Umod<urehr4> PMID:19692485; Umod<Urehd1>/Umod<+> PMID:23748428; Umod<tm1.1Rvt>/Umod<+> PMID:28325753; 1 more
- Uox (urate oxidase): Uox<tm1Bay>/Uox<tm1Bay> PMID:11316859
- Vamp8 (vesicle-associated membrane protein 8): Vamp8<tm1.1Hong>/Vamp8<tm1.1Hong> PMID:19841070
- Wwtr1 (WW domain containing transcription regulator 1): Wwtr1<tm1Hku>/Wwtr1<tm1Hku> PMID:18172001

Identifier: MP:0002988
Synonyms: decreased urine osmolarity; reduced urine osmolality
Parent terms: is a abnormal urine osmolality
